Disease: hypertrophic cardiomyopathy 16
Species: Danio rerio
Database: Alliance of Genome Resources disease annotations
Description: A familial hypertrophic cardiomyopathy that has material basis in heterozygous mutation in the MYOZ2 gene on chromosome 4q26.
Identifier: DOID:0110322
Synonyms: cardiomyopathy familial hypertrophic 16; CMH16; MYOZ2-RELATED CONDITION
Parent terms: is a familial hypertrophic cardiomyopathy
Evidence codes: IEA electronic annotation

Associated genes (2):
- myoz2b (myozenin 2b): implicated via orthology, IEA based on MYOZ2 (Hsa)
- myoz2a (myozenin 2a): implicated via orthology, IEA based on MYOZ2 (Hsa)
